Gene list: HTC-C3
Species: Homo sapiens
Database: Harmonizome dataset COSMIC Cell Line Gene CNV Profiles
Description: A immortal human thyroid gland-derived cell line cell that has the characteristics: Secretes IL-1,TGFα,KGM-CSF but not thyroglobulin (Cell Line Ontology, CLO_0050946)
Set type: cell line
Association: gene-cell line associations by copy number variation of gene across cell lines
Measurement: copy number variation by microarray

Low copy number (9):
KIF26B FRMD8 NEAT1 NAALADL2-AS3 CFHR3 CFHR1 PSG4 HCG4B LOC284344
